# RPL36A

Organism: Homo sapiens
Source: Enrichr library huMAP
Set type: proteins that physically interact with the named protein or belong to its complex
Resource: http://proteincomplexes.org/

Genes (15):
- DDX21 (DExD-box helicase 21)
- DDX24 (DEAD-box helicase 24)
- DDX27 (DEAD-box helicase 27)
- DHX30 (DExH-box helicase 30)
- EBNA1BP2 (EBNA1 binding protein 2)
- GNL3 (G protein nucleolar 3)
- LYAR (Ly1 antibody reactive)
- MYBBP1A (MYB binding protein 1a)
- NOP16 (NOP16 nucleolar protein)
- PES1 (pescadillo ribosomal biogenesis factor 1)
- RBM28 (RNA binding motif protein 28)
- REXO4 (RNA exonuclease 4)
- RPL26L1 (ribosomal protein L26 like 1)
- RPS5 (ribosomal protein S5)
- STAU2 (staufen double-stranded RNA binding protein 2)
